GO term: protein-malonyllysine demalonylase activity
Species: Danio rerio
Database: Gene Ontology annotations
Description: Catalysis of the reaction: N(6)-malonyl-L-lysyl-[protein] + NAD+ + H2O = 2''-O-malonyl-ADP-D-ribose + nicotinamide + L-lysyl-[protein].
Identifier: GO:0036054
Synonyms: peptidyl-malonyllysine demalonylase activity; protein lysine demalonylation activity; protein malonyl lysine demalonylation activity
Parent terms: is a hydrolase activity, acting on carbon-nitrogen (but not peptide) bonds, in linear amides; is a catalytic activity, acting on a protein
Aspect: molecular function
Evidence codes: IBA biological aspect of ancestor; IEA electronic annotation; ISS sequence or structural similarity

Genes annotated directly (2):
- im:6906574 (im:6906574): enables, IEA
- sirt5 (sirtuin 5): enables, IEA; ISS; IBA
